Organism: Mus musculus (genes given as human orthologs)
Source: Harmonizome dataset MPO Gene-Phenotype Associations
Set type: phenotype
Association: gene-phenotype associations from phenotyping studies of knockout mice
Measurement: association by various assays depending on phenotype

Genes (9):
PSMB9, PTCH1, MAD1L1, PLK3, RINT1, TP53, TSC1, HTATIP2, TP53BP2

Gene list: increased muscle tumor incidence
greater than the expected number of tumors originating in muscle tissue in a given population in a given time period (Mammalian Phenotype Ontology, MP_0010290)
Link: http://www.informatics.jax.org/searches/Phat.cgi?id=MP:0010290
